Gene list: snRNA 3'-end processing (GO:0034472)
Species: Caenorhabditis elegans
Database: WormEnrichr library Coexpression Predicted GO Biological Process 2018
Set type: genes predicted for the term from their co-expression with genes already linked to it

Genes (42):
prp-18, meg-4, exo-3, glp-1, usp-46, ztf-8, cyb-2.2, mes-4, drsh-1, pgap-1, tbg-1, gtf-2H2C, hop-1, snpc-1.2, nse-4, wee-1.3, pold-1, him-17, C17G10.1, rad-51, fsn-1, F52B5.2, puf-6, gld-3, orc-1,
aos-1, mre-11, F40F8.11, ari-1.4, ima-1, lin-54, fem-3, dscc-1, plk-1, npp-10, sun-1, tdpt-1, tbp-1, cdc-25.1, pig-1, eri-1, mex-6
